SK-MEL-5
Homo sapiens, Harmonizome dataset Sanger Dependency Map Cancer Cell Line Proteomics

cell line derived from Melanoma Metastasis (Cell Model Passports, SIDM00080)

Link: https://cellmodelpassports.sanger.ac.uk/passports/SIDM00080
Set type: cell line
Association: gene-cell line associations by differential expression of genes across cell lines
Measurement: protein expression by mass spectrometry

Higher abundance (99):
CYP24A1, CLCN7, FUNDC2, PPFIA1, USP36, ACSL3, SRCAP, AGA, LAMTOR1, ATP6V0A1, SLC35B2, RAB7A, SFT2D2, CDK13, COL3A1, VMA22, SCAMP3, EMC3, GBA1, NAGLU, IGSF8, HELLS, NUMA1, SETD3, CEACAM1,
IL17RA, TMEM230, TOLLIP, SLC27A3, TTYH3, MBP, PYGB, CNP, RTTN, CPVL, NEU1, ATP6V0D1, PROS1, SACM1L, SLC1A4, CDK2, GLA, GPD1L, STXBP1, ALB, ITPRIP, TIMMDC1, ATP6V0A2, ALDH1A2, POLR3A,
FASTKD5, MAFF, ITGA7, FAHD2A, ATP6V1C1, MRPS5, RAB27A, LAMA1, VAT1, DHX33, HGS, CTSL, AGTRAP, SCARB1, STX16, DHCR7, NEDE, TRMT61A, WBP2, GNA13, VMA12, ABCC4, CTSZ, AMDHD2, FANCD2,
MTIF2, MTCH1, INTS7, EEA1, ACSL1, MKKS, RALY, ABCD1, RAB5B, UPP1, ATOX1, GOLGA1, PRKAR1A, MTX1, P2RX4, SH3PXD2B, TIMM50, ZFYVE16, MTCH2, HTRA2, CHCHD3, MCAM, CHMP7, STX7

Lower abundance (98):
- PAK1 (p21 (RAC1) activated kinase 1)
- PODXL (podocalyxin like)
- GSDMD (gasdermin D)
- CDCP1 (CUB domain containing protein 1)
- GCA (grancalcin)
- TRMT5 (tRNA methyltransferase 5)
- STARD10 (StAR related lipid transfer domain containing 10)
- RBMS1 (RNA binding motif single stranded interacting protein 1)
- KRI1 (KRI1 homolog)
- CASK (calcium/calmodulin dependent serine protein kinase)
- TAF6 (TATA-box binding protein associated factor 6)
- KANK1 (KN motif and ankyrin repeat domains 1)
- SMAP2 (small ArfGAP2)
- RNASEH2B (ribonuclease H2 subunit B)
- PHF10 (PHD finger protein 10)
- BUB1B (BUB1 mitotic checkpoint serine/threonine kinase B)
- GNPNAT1 (glucosamine-phosphate N-acetyltransferase 1)
- TLE4 (TLE family member 4, transcriptional corepressor)
- RPS6KA1 (ribosomal protein S6 kinase A1)
- STRN4 (striatin 4)
- PBRM1 (polybromo 1)
- SGTB (small glutamine rich tetratricopeptide repeat co-chaperone beta)
- TRIP4 (thyroid hormone receptor interactor 4)
- PRCC (proline rich mitotic checkpoint control factor)
- BRCA2 (BRCA2 DNA repair associated)
- PRKRA (protein activator of interferon induced protein kinase EIF2AK2)
- ENDOG (endonuclease G)
- TMEM126B (transmembrane protein 126B)
- PANK4 (pantothenate kinase 4 (inactive))
- C9orf40 (chromosome 9 open reading frame 40)
- FAM114A2 (family with sequence similarity 114 member A2)
- KTI12 (KTI12 chromatin associated homolog)
- HAO2 (hydroxyacid oxidase 2)
- SYF2 (SYF2 pre-mRNA splicing factor)
- TSLIG2 (tRNA splicing ligase complex subunit 2)
- RRM2 (ribonucleotide reductase regulatory subunit M2)
- CTDSPL2 (CTD small phosphatase like 2)
- SP3 (Sp3 transcription factor)
- ATXN2 (ataxin 2)
- AXL (AXL receptor tyrosine kinase)
- TKFC (triokinase and FMN cyclase)
- TPRKB (TP53RK binding protein)
- NSUN4 (NOP2/Sun RNA methyltransferase 4)
- VRK2 (VRK serine/threonine kinase 2)
- DBR1 (debranching RNA lariats 1)
- DOHH (deoxyhypusine hydroxylase)
- AGL (amylo-alpha-1,6-glucosidase and 4-alpha-glucanotransferase)
- ALDH16A1 (aldehyde dehydrogenase 16 family member A1)
- AIMP2 (aminoacyl tRNA synthetase complex interacting multifunctional protein 2)
- TSPAN13 (tetraspanin 13)
- ANO6 (anoctamin 6)
- NELFA (negative elongation factor complex member A)
- ACTL6A (actin like 6A)
- DNAH11 (dynein axonemal heavy chain 11)
- CCAR2 (cell cycle and apoptosis regulator 2)
- CD74 (CD74 molecule)
- QSOX1 (quiescin sulfhydryl oxidase 1)
- RBM47 (RNA binding motif protein 47)
- LAD1 (ladinin 1)
- PPP1CA (protein phosphatase 1 catalytic subunit alpha)
- CUL5 (cullin 5)
- UBQLN4 (ubiquilin 4)
- CAMK2D (calcium/calmodulin dependent protein kinase II delta)
- SLC39A11 (solute carrier family 39 member 11)
- TMEM184C (transmembrane protein 184C)
- NOTCH2 (notch receptor 2)
- KIF18B (kinesin family member 18B)
- TUBB6 (tubulin beta 6 class V)
- TLN2 (talin 2)
- LRBA (LPS responsive beige-like anchor protein)
- BANF1 (barrier to autointegration nuclear assembly factor 1)
- MTFR1 (mitochondrial fission regulator 1)
- PCM1 (pericentriolar material 1)
- COMTD1 (catechol-O-methyltransferase domain containing 1)
- CCDC6 (coiled-coil domain containing 6)
- KRT75 (keratin 75)
- RAVER1 (ribonucleoprotein, PTB binding 1)
- LACTB (lactamase beta)
- PDE6D (phosphodiesterase 6D)
- FSCN1 (fascin actin-bundling protein 1)
- NFATC2IP (nuclear factor of activated T cells 2 interacting protein)
- ANK1 (ankyrin 1)
- SRP9 (signal recognition particle 9)
- UBQLN2 (ubiquilin 2)
- C11orf96 (chromosome 11 open reading frame 96)
- MRM1 (mitochondrial rRNA methyltransferase 1)
- FCF1 (FCF1 rRNA-processing protein)
- UBE2C (ubiquitin conjugating enzyme E2 C)
- ITM2B (integral membrane protein 2B)
- AKAP17A (A-kinase anchoring protein 17A)
- COPD2
- MIB1 (MIB E3 ubiquitin protein ligase 1)
- EEFSEC (eukaryotic elongation factor, selenocysteine-tRNA specific)
- CEP76 (centrosomal protein 76)
- ACBD6 (acyl-CoA binding domain containing 6)
- PRDX2 (peroxiredoxin 2)
- UBE2A (ubiquitin conjugating enzyme E2 A)
- C19orf47 (chromosome 19 open reading frame 47)
